WAY-629867
Homo sapiens, Probes & Drugs

Targets (11):
- MEN1 (menin 1): biochemical pActivity 4.45
- MEX-5: biochemical pActivity 4.5
- FFP: biochemical pActivity 4.35
- FBXO3 (F-box protein 3): biochemical pActivity 4.75
- MAPT (microtubule associated protein tau): biochemical pActivity 4.55
- GLD-1: biochemical pActivity 5.03
- POS-1: biochemical pActivity 4.41
- TGR: biochemical pActivity 4.45
- KDM4E (lysine demethylase 4E): biochemical pActivity 4.6
- AMPC: biochemical pActivity 5.35
- KMT2A (lysine methyltransferase 2A): biochemical pActivity 4.45
